GO term: apoptotic process
Species: Bos taurus
Database: Gene Ontology annotations
Description: A programmed cell death process which begins when a cell receives an internal (e.g. DNA damage) or external signal (e.g. an extracellular death ligand), and proceeds through a series of biochemical events (signaling pathway phase) which trigger an execution phase. The execution phase is the last step of an apoptotic process, and is typically characterized by rounding-up of the cell, retraction of pseudopodes, reduction of cellular volume (pyknosis), chromatin condensation, nuclear fragmentation (karyorrhexis), plasma membrane blebbing and fragmentation of the cell into apoptotic bodies. When the execution phase is completed, the cell has died.
Identifier: GO:0006915
Synonyms: apoptotic cell death; apoptotic programmed cell death; programmed cell death by apoptosis
Parent terms: is a programmed cell death
Child terms with annotated genes: inflammatory cell apoptotic process (2); apoptotic mitochondrial changes (31); muscle cell apoptotic process (3); myeloid cell apoptotic process (3); glial cell apoptotic process (2); anoikis (3); neuron apoptotic process (17); leukocyte apoptotic process (10); endothelial cell apoptotic process (1); mesenchymal cell apoptotic process (1); apoptotic signaling pathway (136); execution phase of apoptosis (33); melanocyte apoptotic process (1); apoptotic process involved in development (8); epithelial cell apoptotic process (7)
Aspect: biological process
Evidence codes: IBA biological aspect of ancestor; IEA electronic annotation; ISS sequence or structural similarity; TAS traceable author statement

Genes annotated directly (6):
- CASP3 (caspase 3): involved in, IBA; IEA
- CASP4 (caspase 4, apoptosis-related cysteine peptidase): involved in, TAS PMID:9624166; IBA
- CASP9 (caspase 9): involved in, IBA; IEA
- IRF1 (interferon regulatory factor 1): involved in, IEA; ISS
- RELT (RELT TNF receptor): involved in, IBA; IEA
- TFPT (TCF3 fusion partner): involved in, IEA; ISS

Genes annotated directly: involved in, IEA (72):
DFFA DAP3 PAWR BIRC6 CYFIP2 DAPK1 CASP7 DEDD2 OGT CUL1 TBX2 BCL2L1 DIABLO EMP1 SAV1 XAF1 RNF152 ERN2 BAG6 PRICKLE1 FASLG EP300 FAS TP53 BMF
BAD CASP8 DEDD PMAIP1 RIPK1 CTSH BCL2L13 MDM2 TNFRSF1A MARCKS DFFB BCL2L14 PAK5 BAK1 MELK GRAMD4 RIPK2 PPARD FASTKD2 BCL10 CIB1 BOK TNFRSF21 NOTCH2 A0A3Q1LRT3
TNFRSF9 PDCD6 IL1A MCM2 TP73 LOC112446327 NKX3-1 KAT5 CIDEA TP53I3 TP63 PRKCD APAF1 BCL2 STK3 RB1 ATF2 NSG1 PPP1R13B EMP3 GZMM CUL3

Genes annotated directly: involved in, IBA (4):
CASP6 DDIT4 PDCD2L TCHP

Genes annotated directly: involved in, ISS (8):
EMP2, DDIT3, IFT57, IFI6, PPIA, VDAC1, IFI27L2, FOXO1

Genes annotated directly: involved in, IEA; IBA (4):
CIDEB, CIDEC, G3N0R6, PIDD1

Genes annotated directly: involved in, ISS; IEA (4):
- STK4 (serine/threonine kinase 4)
- ERCC3 (ERCC excision repair 3, TFIIH core complex helicase subunit)
- PBLD (phenazine biosynthesis like protein domain containing)
- FADD (Fas associated via death domain)

Further genes annotated to more specific terms (168):
BLCAP, SIRT1, EBF4, VPS54, BAG3, ZPR1, IL18, CLEC7A, BAX, IL6, EDNRA, PPP2R1B, TOP2A, DAXX, PDK2, LAPTM5, BCL2L10, CASP8AP2, HTRA2, JMY, MYC, CD70, TSC2, ENDOG, COA8,
VDAC2, ANXA6, RHOT2, MLLT11, TOPORS, ZNF622, NR3C1, SIVA1, HINT1, GSN, FAP, ATM, PRKDC, NAE1, NME1, DNM1L, DNASE1L3, QRICH1, ARL6IP5, FHIT, DIDO1, FOXL2, SFN, INHBA, CTSD,
NLRP1, DNASE2, CARD9, CEBPB, GLI3, SHH, TGFB2, NFKBIZ, RRP8, GSKIP, DICER1, PLEKHO2, ERO1A, POU4F1, NODAL, TP53BP2, SMAD3, TRADD, SLC1A1, XKR4, ITPR1, PML, CDIP1, ATG3, CTF1,
P2RX7, PLSCR2, BAP1, DAB2IP, ACVR1C, SYK, HSPD1, F1MV39, THEM4, E2F1, BLOC1S2, RNF186, NAIF1, GAPDH, TAOK1, BNIP3L, LOC615277, STK24, A0AAA9S9T4, SGPL1, HIPK2, CECR2, DAPL1, DDX47, SCRIB,
TRPC5, CRIP1, BRSK2, TUBA1A, NGFR, PDK1, BBC3, XKR7, TRIB3, SNW1, DYRK2, RYR2, DAP, VPS35, RHOT1, LGALS12, FNIP2, IFNG, ATN1, NOL3, BNIP3, DDX5, TGFB1, BID, GABARAP,
EXOG, CYP1B1, LOC510798, PDPK1, STPG1, XKR6, CLU, XKR8, A0A3Q1MR62, MAP3K5, HIPK1, GGCT, CHEK2, CDKN1A, TNF, PDE3A, AIFM3, SIK1, IKBKE, UACA, STK11, GSK3B, CDK5, BCL2A1, DMPK,
P2RX4, HIC1, BMPR2, SIX3, TMEM238L, BCL2L2, PYCARD, DNASE2B, AIFM2, DELE1, ACVR1B, ATF4, PHLDA3, FGFR3, ISG12(B), FAM162A, CDK5RAP3, SELENOK
